# secondary acute myeloid leukemia

Organism: Homo sapiens
Source: Enrichr library DisGeNET
Set type: genes associated with a disease
Resource: https://www.disgenet.org

Genes (71):
- ABCB1 (ATP binding cassette subfamily B member 1)
- ABCG2 (ATP binding cassette subfamily G member 2 (JR blood group))
- ABL1 (ABL proto-oncogene 1, non-receptor tyrosine kinase)
- ALL1 (Leukemia, acute lymphocytic, susceptibility to, 1)
- ASRGL1 (asparaginase and isoaspartyl peptidase 1)
- ASXL1 (ASXL transcriptional regulator 1)
- AURKB (aurora kinase B)
- BCOR (BCL6 corepressor)
- CBL (Cbl proto-oncogene)
- CCR7 (C-C motif chemokine receptor 7)
- CD14 (CD14 molecule)
- CD34 (CD34 molecule)
- CD6 (CD6 molecule)
- CDKN2B (cyclin dependent kinase inhibitor 2B)
- CEP170B (centrosomal protein 170B)
- CEP43 (centrosomal protein 43)
- CNTNAP1 (contactin associated protein 1)
- CRTC1 (CREB regulated transcription coactivator 1)
- CSF2 (colony stimulating factor 2)
- CSF3 (colony stimulating factor 3)
- CSF3R (colony stimulating factor 3 receptor)
- CUX1 (cut like homeobox 1)
- DNER (delta/notch like EGF repeat containing)
- DNMT3A (DNA methyltransferase 3 alpha)
- ETV6 (ETS variant transcription factor 6)
- EZH2 (enhancer of zeste 2 polycomb repressive complex 2 subunit)
- FANCB (FA complementation group B)
- FLT1 (fms related receptor tyrosine kinase 1)
- FLT3 (fms related receptor tyrosine kinase 3)
- FLT4 (fms related receptor tyrosine kinase 4)
- FOXP1 (forkhead box P1)
- GSTM1 (glutathione S-transferase mu 1)
- GSTT1 (glutathione S-transferase theta 1)
- HRX (Hyperreflexia)
- IDH1 (isocitrate dehydrogenase (NADP(+)) 1)
- IKZF1 (IKAROS family zinc finger 1)
- IL3 (interleukin 3)
- INPP5D (inositol polyphosphate-5-phosphatase D)
- JAK2 (Janus kinase 2)
- KDR (kinase insert domain receptor)
- KLF1 (KLF transcription factor 1)
- KMT2A (lysine methyltransferase 2A)
- KRT20 (keratin 20)
- LAMC2 (laminin subunit gamma 2)
- LBR (lamin B receptor)
- LMO2 (LIM domain only 2)
- MAML2 (mastermind like transcriptional coactivator 2)
- MAPK8 (mitogen-activated protein kinase 8)
- MDS2 (myelodysplastic syndrome 2 translocation associated)
- MECOM (MDS1 and EVI1 complex locus)
- MMP14 (matrix metallopeptidase 14)
- MMP2 (matrix metallopeptidase 2)
- MPL (MPL proto-oncogene, thrombopoietin receptor)
- MS4A1 (membrane spanning 4-domains A1)
- MYH11 (myosin heavy chain 11)
- NPM1 (nucleophosmin 1)
- PAFAH1B1 (platelet activating factor acetylhydrolase 1b regulatory subunit 1)
- PER1 (period circadian regulator 1)
- RET (ret proto-oncogene)
- RUNX1 (RUNX family transcription factor 1)
- SAMD9L (sterile alpha motif domain containing 9 like)
- SEMA3A (semaphorin 3A)
- SF3B1 (splicing factor 3b subunit 1)
- SH3GL1 (SH3 domain containing GRB2 like 1, endophilin A2)
- TBC1D9 (TBC1 domain family member 9)
- TET2 (tet methylcytosine dioxygenase 2)
- TP53 (tumor protein p53)
- TRBV20OR9-2 (T cell receptor beta variable 20/OR9-2 (non-functional))
- U2AF1 (U2 small nuclear RNA auxiliary factor 1)
- VEGFA (vascular endothelial growth factor A)
- YWHAE (tyrosine 3-monooxygenase/tryptophan 5-monooxygenase activation protein epsilon)
